excess intestinal cells WBPhenotype:0001636
Caenorhabditis elegans, WormEnrichr library Phenotypes WormBase 2018

Set type: genes associated with a phenotype

Genes (106):
- 21ur-13119 (ncRNA)
- 21ur-14058 (ncRNA)
- 21ur-14074 (ncRNA)
- alg-1 (Protein argonaute-1)
- apr-1 (Adenomatous polyposis coli protein;Adenomatous polyposis coli protein-related protein 1)
- bcas-2 (Pre-mRNA-splicing factor SPF27)
- bud-31 (Protein BUD31 homolog)
- C16C10.4 (putative histone deacetylase complex subunit SAP18)
- cacn-1 (Splicing factor Cactin)
- cdc-25.1 (M-phase inducer phosphatase cdc-25.1)
- cdc-5L (Cell division cycle 5-like protein)
- cdk-1 (Cyclin-dependent kinase 1)
- cki-1 (Cyclin-dependent kinase inhibitor 1)
- cki-2 (Cyclin-dependent kinase inhibitor domain-containing protein)
- cyn-11 (Peptidyl-prolyl cis-trans isomerase 11)
- dcr-1 (Death-promoting deoxyribonuclease)
- ddx-15 (Pre-mRNA-splicing factor ATP-dependent RNA helicase ddx-15;RNA helicase)
- ddx-23 (putative ATP-dependent RNA helicase DDX23)
- eftu-2 (Tr-type G domain-containing protein)
- emb-4 (AAA_12 domain-containing protein;DNA2/NAM7 helicase-like C-terminal domain-containing protein;Intron-binding protein aquarius)
- exc-7 (RRM domain-containing protein)
- frk-1 (Fer-related kinase 1)
- gen-1 (GEN1 Holliday junction resolvase homolog)
- gpch-1 (G patch domain-containing protein 1 homolog)
- gsk-3 (Glycogen synthase kinase-3)
- gut-2 (U6 snRNA-associated Sm-like protein LSm2)
- hrpa-1 (Heterogeneous nuclear ribonucleoprotein A1)
- hrpc-1 (RRM domain-containing protein)
- isy-1 (Protein isy-1)
- K09E4.1 (Protein kinase domain-containing protein)
- let-858 (Pre-mRNA-splicing factor CWC22 homolog)
- lin-62
- lsm-6 (U6 snRNA-associated Sm-like protein LSm6)
- lsm-7 (U6 snRNA-associated Sm-like protein LSm7)
- mag-1 (Protein mago nashi homolog)
- mbk-2 (Dual specificity tyrosine-phosphorylation-regulated kinase mbk-2)
- mfap-1 (Microfibrillar-associated protein 1)
- mog-1 (putative pre-mRNA-splicing factor ATP-dependent RNA helicase mog-1)
- mog-2 (putative U2 small nuclear ribonucleoprotein A')
- mog-4 (putative pre-mRNA-splicing factor ATP-dependent RNA helicase mog-4)
- mog-5 (putative pre-mRNA-splicing factor ATP-dependent RNA helicase mog-5)
- mtr-4 (mRNA transport homolog 4)
- nssp-65 (Activin_recp domain-containing protein)
- oma-1 (CCCH-type zinc finger protein oma-1)
- pab-1 (Polyadenylate-binding protein)
- pabp-2 (RRM domain-containing protein)
- pie-1 (Pharynx and intestine in excess protein 1)
- plrg-1 (Pleiotropic regulator 1)
- pop-1 (Protein pop-1)
- prp-17 (Pre-mRNA-processing factor 17)
- prp-18 (Pre-mRNA-splicing factor 18)
- prp-19 (Pre-mRNA-processing factor 19)
- prp-21 (uncharacterized protein)
- prp-3 (U4/U6 small nuclear ribonucleoprotein Prp3)
- prp-31 (U4/U6 small nuclear ribonucleoprotein Prp31)
- prp-38 (Pre-mRNA-splicing factor 38)
- prp-4 (Pre-mRNA processing factor 4 (PRP4)-like domain-containing protein)
- prp-40 (Pre-mRNA-processing factor 40 homolog B;WW domain-containing protein ZK1098.1)
- prp-6 (Pre-mRNA-processing factor 6)
- prp-8 (Pre-mRNA-splicing factor 8 homolog)
- prp-9 (Matrin-type domain-containing protein)
- rack-1 (Small ribosomal subunit protein RACK1)
- rbm-34 (RRM domain-containing protein)
- rbm-39 (RRM domain-containing protein)
- repo-1 (Splicing factor 3A subunit 2)
- rnp-2 (RRM domain-containing protein)
- rnp-3 (RRM domain-containing protein)
- rnp-4 (RNA-binding protein rnp-4)
- rnp-5 (RRM domain-containing protein)
- rsp-2 (putative splicing factor, arginine/serine-rich 2)
- rsp-3 (putative splicing factor, arginine/serine-rich 3)
- rsp-4 (putative splicing factor, arginine/serine-rich 4)
- rsp-6 (putative splicing factor, arginine/serine-rich 6)
- rsr-1 (PWI domain-containing protein)
- rsr-2 (SRRM2 protein homolog rsr-2)
- ruvb-1 (RuvB-like 1)
- sap-49 (Splicing factor 3B subunit 4)
- sfa-1 (Branchpoint-bridging protein)
- sftb-1 (Splicing factor 3B subunit 1 domain-containing protein)
- skp-1 (mammalian SKIP (Ski interacting protein) homolog)
- skr-9 (Skp1-related protein)
- sluh-7 (Pre-mRNA-splicing factor SLU7)
- smg-1 (Serine/threonine-protein kinase smg-1)
- snr-1 (Small nuclear ribonucleoprotein Sm D3)
- snr-2 (putative small nuclear ribonucleoprotein-associated protein B)
- snr-3 (Sm domain-containing protein;putative small nuclear ribonucleoprotein Sm D1)
- snr-4 (putative small nuclear ribonucleoprotein Sm D2)
- snr-5 (putative small nuclear ribonucleoprotein F)
- snr-6 (putative small nuclear ribonucleoprotein E)
- snr-7 (putative small nuclear ribonucleoprotein G)
- snrp-200 (U5 small nuclear ribonucleoprotein 200 kDa helicase)
- snrp-3 (U1 small nuclear ribonucleoprotein C)
- snrp-40.1 (U5 small nuclear ribonucleoprotein 40 kDa protein)
- snrp-40.2 (WD_REPEATS_REGION domain-containing protein)
- snu-13 (Small nuclear ribonucleoprotein associated homolog 13)
- snu-66 (SNU66/SART1 family protein)
- sqst-5 (ZZ-type domain-containing protein)
- stip-1 (Septin and tuftelin-interacting protein 1 homolog;Tuftelin interacting protein N-terminal domain-containing protein)
- syf-1 (Pre-mRNA-splicing factor SYF1)
- syf-2 (Pre-mRNA-splicing factor syf-2)
- syf-3 (Pre-mRNA-splicing factor Syf1/CRNKL1-like C-terminal HAT-repeats domain-containing protein)
- T01B7.13 (uncharacterized protein)
- teg-4 (Splicing factor 3B subunit 3)
- uaf-2 (RNA-binding protein;Splicing factor U2AF 35 kDa subunit)
- ubl-5 (Ubiquitin-like protein 5)
- usp-39 (Ubiquitin carboxyl-terminal hydrolase 39)
